SLC26A2
Homo sapiens, miEAA, miRTarBase mature

microRNAs (61):
hsa-miR-10a-5p, hsa-miR-1200, hsa-miR-124-3p, hsa-miR-1247-3p, hsa-miR-128-3p, hsa-miR-1289, hsa-miR-1297, hsa-miR-1303, hsa-miR-145-5p, hsa-miR-1825, hsa-miR-192-5p, hsa-miR-193b-5p, hsa-miR-1976, hsa-miR-199a-5p, hsa-miR-199b-5p, hsa-miR-21-5p, hsa-miR-215-3p, hsa-miR-215-5p, hsa-miR-216a-3p, hsa-miR-216b-5p, hsa-miR-26a-5p, hsa-miR-26b-5p, hsa-miR-27a-3p, hsa-miR-27b-3p, hsa-miR-3135b,
hsa-miR-3152-3p, hsa-miR-3198, hsa-miR-324-5p, hsa-miR-3652, hsa-miR-3681-3p, hsa-miR-411-5p, hsa-miR-4279, hsa-miR-4294, hsa-miR-4309, hsa-miR-4324, hsa-miR-4430, hsa-miR-4465, hsa-miR-4712-5p, hsa-miR-4722-3p, hsa-miR-483-5p, hsa-miR-500b-3p, hsa-miR-513a-5p, hsa-miR-5195-3p, hsa-miR-544b, hsa-miR-5571-5p, hsa-miR-5693, hsa-miR-5697, hsa-miR-660-3p, hsa-miR-6727-3p, hsa-miR-6747-3p,
hsa-miR-6773-3p, hsa-miR-6778-3p, hsa-miR-6791-3p, hsa-miR-6812-3p, hsa-miR-6829-3p, hsa-miR-6832-5p, hsa-miR-6869-5p, hsa-miR-6879-3p, hsa-miR-6887-3p, hsa-miR-770-5p, hsa-miR-891a-3p
